# PD232550

Organism: Homo sapiens
Source: Probes & Drugs

Targets (5):
- CYP3A4 (cytochrome P450 family 3 subfamily A member 4): biochemical pActivity 4.85
- CYP1A2 (cytochrome P450 family 1 subfamily A member 2): biochemical pActivity 4.9
- CYP2D6 (cytochrome P450 family 2 subfamily D member 6 (gene/pseudogene)): biochemical pActivity 5.8
- CYP2C9 (cytochrome P450 family 2 subfamily C member 9): biochemical pActivity 4.75
- CYP2C19 (cytochrome P450 family 2 subfamily C member 19): biochemical pActivity 5.6
